Organism: Homo sapiens
Source: TransmiR v3, literature

Activated microRNAs (2):
- hsa-mir-155: PMID 27530922
- hsa-mir-576: PMID 25232931

Transcription factor: IRF3 (interferon regulatory factor 3)
